GO term: contractile ring
Species: Aspergillus nidulans FGSC A4
Database: Gene Ontology annotations
Description: A cytoskeletal structure composed of filamentous protein that forms beneath the membrane of many cells or organelles, in the plane of cell or organelle division. Ring contraction is associated with centripetal growth of the membrane that divides the cytoplasm of the two daughter cells or organelles.
Identifier: GO:0070938
Parent terms: is a cellular anatomical structure
Child terms with annotated genes: actomyosin contractile ring (13)
Aspect: cellular component
Evidence codes: IDA direct assay

Genes annotated directly (1):
- ANIA_00113 (protein bud3): located in, IDA PMID:20176976

Further genes annotated to more specific terms (13):
acnA, ANIA_03815, ANIA_04085, ANIA_04706, ANIA_04963, ANIA_05686, ANIA_06341, ANIA_06732, ANIA_07707, ANIA_08751, ANIA_09463, cdcA, sepA
